Kinase: CLK2 (CDC like kinase 2)
Species: Homo sapiens
Database: PTMsigDB
Category: kinase substrate sites from in vitro kinase-to-phosphosite screens

Substrates and sites (20):
- CALU (calumenin): S300
- CDK13 (cyclin dependent kinase 13): S383; S385
- CLK2 (CDC like kinase 2): S141
- EIF3B (eukaryotic translation initiation factor 3 subunit B): S154; S164
- EIF4A1 (eukaryotic translation initiation factor 4A1): S394; T393
- EIF4B (eukaryotic translation initiation factor 4B): T205
- FIP1L1 (factor interacting with PAPOLA and CPSF1): T420
- JPH1 (junctophilin 1): S413
- LSR (lipolysis stimulated lipoprotein receptor): S337
- MAP4 (microtubule associated protein 4): S5; T11
- NAP1L1 (nucleosome assembly protein 1 like 1): S10
- NUCKS1 (nuclear casein kinase and cyclin dependent kinase substrate 1): S144
- SF1 (splicing factor 1): S80
- SRPK1 (SRSF protein kinase 1): S35
- SRRM2 (serine/arginine repetitive matrix 2): S1648; Y2693
- SRSF1 (serine and arginine rich splicing factor 1): S182
- SRSF3 (serine and arginine rich splicing factor 3): S5
- SRSF9 (serine and arginine rich splicing factor 9): S211; S216
- ZNRD2 (zinc ribbon domain containing 2): S12
- ZRANB2 (zinc finger RANBP2-type containing 2): S310
